# HCA1

Organism: Homo sapiens
Source: Harmonizome dataset DepMap CRISPR Gene Dependency
Set type: cell line
Association: gene-cell line associations by sensitivity of cell line to gene knockdown
Measurement: relative cell proliferation

Endocervical Adenocarcinoma cell line (Cancer Dependency Map)

Genes (524):
SPTLC3, C1QTNF2, CST9L, SLC29A3, NCS1, CHST7, XAGE2, AGGF1, SLC31A2, TMEM35A, PDK4, SELE, HK1, ZC3H12A, JAM3, RNASE4, SCNN1G, NUDT10, MX1, SMARCA2, DNAJB14, RAVER1, ZNF195, RABGAP1L, RSPH4A,
BLMH, HELQ, IBTK, PRPS1L1, DACT1, ETV3L, C17orf78, OR52E4, ZNF35, SPINK9, PRLHR, CRTC2, ZNF177, OR6K3, RNASE7, ACY1, IDO1, TEP1, ZNF157, KRT78, CCL11, MAP3K12, CKMT2, CCL24, OR13C9,
CBR3, STOML3, RORC, RGS9BP, GLUL, OR6N1, ANKRD13B, SLC25A13, POTEC, ZFP37, GP2, GAREM2, SSX3, TMEM101, SH2D4A, GABPB2, TRAP1, SYNDIG1, CLINT1, SYNPR, EIF2AK4, SUSD1, CASD1, NICN1, GPR4,
CCDC178, IGFBP2, GHR, HMGN3, HOPX, ZFP3, REEP5, RELN, FBXL20, ENOX1, SPATA31A3, UTS2, ZBED3, CADM3, PRF1, SPAST, GALNT10, GAS2L1, MSC, OR1L8, CYP4X1, IL18RAP, SLFN5, CC2D2A, SFRP4,
SERINC2, PLP2, C1orf94, LRRTM2, CLBA1, ADTRP, KCNJ5, OR5T3, RPUSD1, STX6, HIP1, OR7C1, AGBL4, MSANTD1, EPHX4, NALF2, OMG, DCP1B, SOSTDC1, TBX19, COX6A2, OR4K5, FXYD6, REG1B, MICAL2,
OR6C76, CD93, UEVLD, GFOD1, EMP2, CTSG, ST7L, GFRA4, A3GALT2, CRLF1, ZNF213, ARHGAP30, RUSC1, LBHD1, CST11, ZNF679, STAT6, B3GALNT1, DEF6, AIMP1, SERPINC1, GUCA2B, FLG, C16orf54, PRSS37,
SPATA6, CALN1, ODAD1, TPSG1, GRB7, C1GALT1, NPTX2, SMR3A, TTC12, FAM216A, TAC1, FBLN1, SPATA31A1, CHIC1, PLTP, GJA1, ADH7, FGD1, TSPAN13, OR1K1, IFNL2, TICAM2, CPPED1, PARP4, MTM1,
LCE3C, FBXO24, PHLPP2, FBXO16, VASH2, OR4K14, OR2AP1, OR4K2, SH3RF2, PLPPR4, PTGDR2, DENND4B, OR52K2, RNASE6, IL20RB, SPRYD3, RFPL2, SNX29, SLC22A16, CACNA2D1, PPP1R3G, OR10A7, ARMS2, SERPINE3, PRSS57,
CARTPT, UPF3B, CXCR6, SLC16A7, KCNB1, APOA2, CAGE1, RAB40AL, ZNF479, NECAB3, NID2, EVI2B, RBM5, CXCL2, RXRG, TMPRSS4, ORM2, KLHL14, PDCD10, ZNF317, OR11H6, OR8B4, NLRP4, PRM1, PATE4,
FBXW12, OR2AE1, ZNF138, STC2, ABCC8, ERICH5, SLC16A4, SLC1A5, RGL3, OXTR, MMD2, KIF9, OR6C68, PAX2, OR7A5, TMEM202, KLHDC1, PCDHA1, KRTAP10-8, CPS1, ATP9A, PSD2, GJD2, MAB21L3, SACK1A,
LY9, GPR153, CHN1, H2BC17, FMO2, CFAP96, TBC1D25, NPBWR1, ANKMY1, SGIP1, PITX1, DLGAP4, FBXW10, KRABD5, KRT77, OR5AC2, ACSM2B, LCE3E, ALKBH1, LRRC10, DIPK2B, TSC1, OR1J1, COL6A2, SLCO1B1,
VASN, KLF2, TMEM222, ATOH8, CSF1, C11orf87, TAOK1, MYL6B, OR4S1, VEGFA, CNGB1, PFKFB1, IL36A, LIMK1, REV1, OR3A1, SMYD5, LHX6, TMEM273, SLC9A7, C10orf71, OR51F2, CXCR3, CLCA1, VSIG1,
CD84, HHATL, ZNF93, AMPH, CFAP141, OR5AS1, INSL3, ADGRG1, RFX3, NFYA, APOLD1, NEXMIF, BOK, ZNF468, SPATA2, GJA3, C1QC, NELL1, OR4K17, KRT35, FMO5, NOTCH3, GNRH1, RFPL1, ALMS1,
ATF7IP2, JAZF1, FBXO36, DACH2, IGSF23, GJA8, MTX3, HMGN1, CTNNB1, ITGA5, GFOD2, GOT2, HRC, BPIFA2, CCNB1IP1, AGAP9, DOK5, HMGCS2, RASL10A, CLN3, SHE, RND1, MORN5, TPM3, SGK2,
TET1, MR1, C15orf62, OTUD7A, MAGI3, CYP3A4, TMOD4, RGS8, GOSR1, S1PR5, P3H2, GABRG3, ZNF648, SHISA5, PC, IVD, RGS20, SERPINB6, GUCD1, TAGAP, POPDC1, SPATA32, KLC1, DUSP14, MNDA,
ENPP1, HELB, OR8S1, GSDMA, PEAR1, SAMD10, OR51S1, OXCT1, CELF3, KRT222, KIF21A, ERV3-1, ELOVL2, EGFLAM, AARSD1, SFTPA1, DMAC2L, ADAMTS4, COL5A3, GPR15LG, OR13C8, TMEM79, PCDH11X, UBR1, OR5I1,
TDRD7, PTPN12, OR4A16, RGS7BP, OR4M1, STPG1, NT5C1B, COX7B2, CDH24, OR13C3, OR11H4, CCL8, PLP1, CDKN2C, NTAN1, ATP7B, CDRT15, UNCX, OR51A2, FAM162A, LCE6A, OR6Y1, TRIML1, AQP6, XAGE3,
LANCL3, ADGRL1, PGPEP1, B3GALT1, RNASE8, FKBP11, C2orf69, ZNF430, H1-8, HOXB1, OR51G2, CXorf65, LBX1, WASF1, FMNL3, TMEM80, APOBEC3C, RAB42, DRC7, TTC3, KRTAP26-1, ZNF772, UCN2, TRIM15, NUDT6,
FBXO4, KIR3DL2, KRTAP3-1, MAP2K7, TAS2R9, ZFP30, LCE1B, ANTXR2, MINAR2, PIAS4, ZSCAN23, MACC1, NOMO2, VWA7, LRRTM1, LIPH, ZNF736, SLC30A6, PARVG, PRR9, SMCO3, ZSWIM4, TFR2, MSH2, PAQR9,
DAB2IP, PGLYRP4, ZNF385B, MOCS2, OR8A1, SMUG1, SPATA46, SELENBP1, ZFAND6, TCF7L2, FAM222A, PFN4, NLRP7, MIMS1, MEX3B, ASNS, SPATA31E1, ASB14, PLXNC1, SLFN11, PRRT1, MAP1A, MINDY4, CDC25B, CHD1L,
SPOPL, PLD6, XAGE5, ANKRD34A, TMEM147, ZNF658, AQP5, DAB1, IER3, CMPK2, EXD1, SULT1C3, PRR22, COLGALT1, PGAP4, PIWIL2, KCTD11, LAMA4, OR56A3, EBPL, NUTM1, SLC18A3, SLC13A3, RBM12

Link: https://depmap.org/portal/cell_line/ACH-001513
